Organism: Gallus gallus
Source: Gene Ontology annotations
Aspect: biological process
Evidence codes: IBA biological aspect of ancestor; IEA electronic annotation

Genes annotated directly (1):
- A0A8V0ZER3: involved in, IBA

Genes annotated directly: involved in, IEA (7):
- STAT1 (signal transducer and activator of transcription 1)
- SLC22A5 (solute carrier family 22 member 5)
- CIITA (class II major histocompatibility complex transactivator)
- CD74 (CD74 molecule)
- GCH1 (GTP cyclohydrolase 1)
- KYNU (kynureninase)
- NUB1 (negative regulator of ubiquitin like proteins 1)

Further genes annotated to more specific terms (17):
IRF1 CD200 STAT4 IRF8 PDE12 AQP4 SLC26A6 PIM1 INFG RPS6KB1 GAPDH TYK2 DAPK1 JAK1 TLR4 CALM1 EPRS

GO term: response to type II interferon
Any process that results in a change in state or activity of a cell or an organism (in terms of movement, secretion, enzyme production, gene expression, etc.) as a result of an interferon-gamma stimulus. Interferon-gamma is also known as type II interferon.
Identifier: GO:0034341
Synonyms: response to immune interferon
Parent terms: is a response to cytokine; part of innate immune response
Child terms with annotated genes: cellular response to type II interferon (18)
